GO0033192 calmodulin dependent protein phosphatase activity
Homo sapiens, miEAA, miRWalk GO mature

microRNAs (12):
- hsa-miR-24-3p
- hsa-miR-200c-3p
- hsa-miR-10b-5p
- hsa-miR-192-5p
- hsa-miR-484
- hsa-miR-377-3p
- hsa-miR-23b-3p
- hsa-miR-145-5p
- hsa-miR-324-5p
- hsa-miR-186-5p
- hsa-miR-99a-5p
- hsa-miR-30a-5p
